PMC3332287 F2
Homo sapiens, Enrichr library PFOCR Pathways 2023

Study: PMC3332287
Set type: genes read from a pathway figure of a published paper
Resource: https://pfocr.wikipathways.org/

Genes (10):
- APC (APC regulator of Wnt signaling pathway)
- CER1 (cerberus 1, DAN family BMP antagonist)
- LRP5 (LDL receptor related protein 5)
- LRP6 (LDL receptor related protein 6)
- NLK (nemo like kinase)
- PROC (protein C, inactivator of coagulation factors Va and VIIIa)
- ROCK2 (Rho associated coiled-coil containing protein kinase 2)
- SMAD3 (SMAD family member 3)
- SMAD4 (SMAD family member 4)
- WNT11 (Wnt family member 11)
